KLF1 (KLF transcription factor 1)
Homo sapiens, ChEA3 tissue library, pancreas

Content: genes co-expressed with the factor in samples of this tissue

Co-expressed genes (300):
CA1 SPTA1 H4C13 IFIT1B EPB42 H2BC14 AHSP HBD HBM GIMAP8 CST7 RNASE2 PHOSPHO1 BIN2 TFEC SIGLEC9 PRKCB ERG TNFSF8 FYB1 H2AC14 GVINP1 TRIM58 GIMAP6 LILRA1
LCP2 PLEK CALHM6 P2RY13 FAM107A GYPA CCL14 CD300E GYPC PIP4K2A TRIM10 GIMAP4 FGL2 ZNF75A WIPF1 LYL1 FHDC1 MPEG1 RAB8A PIK3CG AC079325.6 H3C11 ANO2 C1orf162 FCN1
TYROBP NFE2 CASP5 GZMA MEF2C GIMAP2 FLI1 SNX20 CCR2 CD244 H2AC8 MBNL3 C19orf38 ARHGEF6 TIPE2 CASP1 ARHGDIB GIMAP5 SLA STAP1 ABI3 CYRIA GIMAP7 NKG7 KLRB1
RCSD1 CYBB SASH3 ZEB2 EPB41 GIMAP1 TRGV8 TASL AIF1 TBX21 AC005086.3 DOK2 XXBAC-BCX360G3.2 XXBAC-BPG554J19.2 EVI2B TRGC2 MORC3 GZMH CD2 AC013264.1 H4C6 SPIC BTK H2AC16 IKZF1
DOCK8 PIK3R5 CYTIP STK17B PREX2 MEOX2 PILRA TRAK2 IRAG2 ARHGAP25 FASLG C1orf115 LGALS12 HCK UBASH3A GAB3 STX11 CEACAM21 ZNF831 TBC1D31 MS4A3 PRKCQ STK4 APBB1IP JAML
SIGLEC7 SCLT1 BCL6B FCGR3A FCER1G FLACC1 GAPT CD48 MYL4 DOCK2 SEPTIN6 IPCEF1 ATP8B4 OR2W3 IRF8 MPO CX3CR1 GZMB TAGAP BCL2A1 CLEC4D CCR1 GPSM3 MMP8 JAK2
GYPB PSTPIP2 HBA2 AL078584.1 H3C10 AOAH ALAS2 FAM13B CD52 FABP4 NCKAP1L CELF2 RASSF2 BTNL10P LYN GNGT2 C17orf67 SP140 FGFBP2 FPR1 GGTA1P GMFG MKRN1 BCL2L2-PABPN1 ANKRD55
CD53 CLEC10A S100A12 HCLS1 CLECL1 LY86 ZNF366 RP11-206L10.8 MEFV FGR WAS RHAG SNCA IL16 XK NIN H2BC7 DDX11L10 SLFN14 TRAF3IP3 RIPOR2 RASSF3 CD86 GNLY TRAT1
ZEB1 TAL1 NCF1 BCL11B BTLA AC004076.9 MNDA KLRC4-KLRK1 LCP1 THEMIS RUFY1 PRF1 LRRK2 SIAH2 TRAC AC009950.1 PTPRCAP CXCR1 CTSW PCMTD1 GPR174 MCEMP1 HBQ1 AQP9 SIGLEC17P
H2BC17 FAM30B TPO PTPN22 IRAK3 EVI2A NCF1B H1-3 UBE2Q2 BPGM FAM78A TMSB4XP1 TXK STK10 NCR1 CDYL RP11-632K20.7 ARHGAP15 NCF4 ADGRE1 CD96 BANK1 BCL2 EHD3 H2AC17
PPP1R16B APOL3 RP4-641G12.3 TCP11L2 ANP32B CD300LB MYO1G S100A9 P2RY10 SAMSN1 NINJ2 RASGRP4 TLR8 TMEM71 FAM30C CD5L RAB37 SKAP1 MIER1 MAX CLEC1B ACRBP H2AC21 PTPRC DLEU7
LSP1 ICAM3 AIM2 GP9 H2BC3 ERBIN NHSL2 CTB-159G17.4 GP5 ADIPOR1 TNMD SPI1 PYHIN1 DNASE1L3 CMTM5 RGS10 RAP1B NRGN CLEC7A RP11-75L1.2 MATK IL18RAP PALMD MOB3A ARHGAP9
